Kinase: EIF2AK3 (eukaryotic translation initiation factor 2 alpha kinase 3)
Species: Homo sapiens
Database: KEA3, PhosphoSitePlus 2021 library
Content: substrates from PhosphoSitePlus

Substrates (1):
EIF2S1
